RNA 3'-end processing
Homo sapiens, Gene Ontology annotations

Any process involved in forming the mature 3' end of an RNA molecule.

Identifier: GO:0031123
Synonyms: RNA 3' end processing
Parent terms: is a RNA processing
Child terms with annotated genes: mitochondrial RNA 3'-end processing (9); mRNA 3'-end processing (50); rRNA 3'-end processing (14); sno(s)RNA 3'-end processing (12); snRNA 3'-end processing (25); tRNA 3'-end processing (7); regulatory ncRNA 3'-end processing (2); co-transcriptional RNA 3'-end processing, cleavage and polyadenylation pathway (21)
Aspect: biological process
Evidence codes: IBA biological aspect of ancestor; IDA direct assay; IEA electronic annotation; IMP mutant phenotype

Genes annotated directly (6):
- LIN28B (lin-28 RNA binding posttranscriptional regulator B): involved in, IMP PMID:19703396; IEA
- TUT7 (terminal uridylyl transferase 7): involved in, IDA PMID:17353264; IEA
- TENT4A (terminal nucleotidyltransferase 4A): involved in, IBA
- TENT4B (terminal nucleotidyltransferase 4B): involved in, IBA
- TUT4 (terminal uridylyl transferase 4): involved in, IDA PMID:19703396; IEA
- LIN28A (lin-28 RNA binding posttranscriptional regulator A): involved in, IMP PMID:19703396; IEA

Genes annotated directly: involved in, IEA (6):
MTPAP, PAPOLA, PAPOLB, PAPOLG, TENT2, TUT1

Further genes annotated to more specific terms (91):
EXOSC8, FIP1L1, EXOSC9, SUPV3L1, ERI1, EXOSC3, SSU72L2, INTS6L, CPSF2, RPRD1B, CDC73, ELAC1, RPRD2, INTS1, MBLAC1, ANGEL2, SAGE2P, EXOSC7, ELAC2, SSU72L1, INTS4, NCBP2, INTS6, CSTF2T, INTS7,
PCF11, INTS8, LARP7, CPSF4L, INTS2, SLBP, SYMPK, ANGEL1, TRNT1, FBLL1, ERI3, CPSF3, REXO5, EXOSC1, TOE1, NCBP1, EXOSC6, INTS11, ZNF473, ERI2, EXOSC10, SSU72, SSU72L5, PARN, PAF1,
SAGE1, H2AC2P, SSU72L6, PNLDC1, INTS12, CSTF1, CPSF7, LSM10, SSB, REXO1, SSU72L3, CPSF6, ZCCHC8, LSM11, INTS9, XRN2, PNPT1, NUDT21, INTS14, SSU72L4, DKC1, EXOSC4, CSTF3, CPSF1, USB1,
RPS21, EXOSC5, CLP1, WDR33, TRMT10C, CPSF4, RPRD1A, EXOSC2, HSD17B10, INTS5, RBBP6, FBL, LEO1, REXO1L1P, CSTF2, PTCD1
